RNA N6-methyladenosine methyltransferase complex
Saccharomyces cerevisiae S288C, Gene Ontology annotations

A RNA methyltransferase complex that catalyzes the post-transcriptional methylation of adenosine to form N6-methyladenosine (m6A). In budding yeast, the MIS complex consists of Mum2p, Ime4p and Slz1p. In vertebrates, the complex consists of METTL3, METTL14 and associated components WTAP, ZC3H13, VIRMA, CBLL1/HAKAI and in some cases of RBM15 (RBM15 or RBM15B).

Identifier: GO:0036396
Synonyms: Mum2, Ime4, and Slz1 complex; WMM complex
Parent terms: is a methyltransferase complex
Aspect: cellular component
Evidence codes: IBA biological aspect of ancestor; IDA direct assay; IEA electronic annotation; IMP mutant phenotype; IPI physical interaction

Genes annotated directly (5):
- IME4 (mRNA (N6-adenosine)-methyltransferase): part of, IDA PMID:22685417; IDA PMID:24269006; IPI PMID:36930734; IBA
- KAR4 (Kar4p): part of, IPI PMID:36930734; IMP PMID:37603553; IPI with MUM2, SLZ1 PMID:37603553; IBA; 1 more
- MUM2 (Mum2p): part of, IDA PMID:22685417; IPI with IME4 PMID:22685417; IDA PMID:24269006; IPI PMID:36930734
- SLZ1 (Slz1p): part of, IDA PMID:22685417; IPI with IME4 PMID:22685417; IDA PMID:24269006; IPI PMID:36930734
- VIR1 (Vir1p): part of, IPI PMID:36930734; IPI with MUM2, KAR4, IME4, SLZ1 PMID:36930734; IMP PMID:37603553
